CHOP-ATF3 complex
Mus musculus, Gene Ontology annotations

A heterodimeric protein complex that is composed of CHOP (C/EBP homology protein, GADD153) and ATF3 (activating transcription factor 3) subunits.

Identifier: GO:1990622
Synonyms: ATF3-CHOP complex; CHOP-ATF3 heterodimer; CHOP-ATF3 heterodimeric complex; GADD153-ATF3 complex
Parent terms: is a transcription regulator complex; is a nuclear protein-containing complex
Aspect: cellular component
Evidence codes: IBA biological aspect of ancestor; IEA electronic annotation; ISO sequence orthology

Genes annotated directly (2):
- Atf3 (activating transcription factor 3): part of, IEA; ISO
- Ddit3 (DNA-damage inducible transcript 3): part of, IBA; IEA; ISO
